Gene list: dlc-1
Organism: Caenorhabditis elegans
Source: WormEnrichr library PPI Hubs BioGRID 2018
Set type: interaction partners of the named gene

Genes (41):
sna-3, rpt-3, nhr-4, gegf-1, C50H11.13, T23F11.4, R07B7.2, fbxa-88, cbd-1, pal-1, hmgr-1, C39D10.7, rplp-0, sas-7, F13D12.8, cox-5A, col-20, pgl-3, spat-1, sao-1, rps-14, chc-1, dlc-1, col-178, act-5,
col-154, egal-1, nhr-31, ceh-100, rps-3A, lrr-1, dyci-1, rsa-2, eif-3.D, R10D12.13, smo-1, F26F4.5, dnc-4, ugt-29, brc-1, F10G8.8
